tricarboxylic acid cycle
Bos taurus, Gene Ontology annotations

A nearly universal metabolic pathway in which the acetyl group of acetyl coenzyme A is effectively oxidized to two CO2 and four pairs of electrons are transferred to coenzymes. The acetyl group combines with oxaloacetate to form citrate, which undergoes successive transformations to isocitrate, 2-oxoglutarate, succinyl-CoA, succinate, fumarate, malate, and oxaloacetate again, thus completing the cycle. In eukaryotes the tricarboxylic acid is confined to the mitochondria. See also glyoxylate cycle.

Identifier: GO:0006099
Synonyms: citric acid cycle; Krebs cycle; oxidative TCA cycle; TCA cycle
Parent terms: is a primary metabolic process; part of aerobic respiration
Child terms with annotated genes: 2-oxoglutarate decarboxylation to succinyl-CoA (2)
Aspect: biological process
Evidence codes: IBA biological aspect of ancestor; IDA direct assay; IEA electronic annotation; ISO sequence orthology; ISS sequence or structural similarity

Genes annotated directly (6):
- DLST (dihydrolipoamide S-succinyltransferase): involved in, IEA; IBA; ISS
- SDHD (succinate dehydrogenase complex subunit D): involved in, IBA; IEA
- ACO2 (aconitase 2): involved in, IEA; ISS; IBA
- SUCLG1 (succinate-CoA ligase GDP/ADP-forming subunit alpha): involved in, IBA; IEA
- KGD4 (alpha-ketoglutarate dehydrogenase subunit 4): involved in, ISO; IEA
- DLAT (dihydrolipoamide S-acetyltransferase): involved in, IDA PMID:3117054

Genes annotated directly: involved in, IBA (6):
- IDH1 (isocitrate dehydrogenase (NADP(+)) 1)
- IDH2 (isocitrate dehydrogenase (NADP(+)) 2)
- MDH1 (malate dehydrogenase 1)
- MDH1B (malate dehydrogenase 1B)
- OGDH (oxoglutarate dehydrogenase)
- SDHAF2 (succinate dehydrogenase complex assembly factor 2)

Genes annotated directly: involved in, IEA (6):
A0A3Q1M728, DLD, FH, SDHA, SDHB, SDHC

Genes annotated directly: involved in, IEA; IBA (7):
- CS (citrate synthase)
- SUCLG2 (succinate-CoA ligase GDP-forming subunit beta)
- IDH3B (isocitrate dehydrogenase (NAD(+)) 3 non-catalytic subunit beta)
- IDH3G (isocitrate dehydrogenase (NAD(+)) 3 non-catalytic subunit gamma)
- IDH3A (isocitrate dehydrogenase (NAD(+)) 3 catalytic subunit alpha)
- MDH2 (malate dehydrogenase 2)
- SUCLA2 (succinate-CoA ligase ADP-forming subunit beta)
